Relations of Homo sapiens XDH in curated interaction databases, through Pathway Commons

XDH interacts with BTN1A1 (HPRD) [PMID 12456835]; CBR1 (BioGRID) [PMID 35831314]; CCDC110 (IntAct/BioGRID) [PMID 28514442]; GOT1 (BioGRID) [PMID 33961781]; GRIP1 (IntAct/BioGRID) [PMID 32296183]; HNF1A (BIND) [PMID 14988562]; HNF4A (BIND) [PMID 14988562]; KIF14 (BioGRID) [PMID 31586073]; KIF23 (BioGRID) [PMID 31586073]; MTRFR (BioGRID) [PMID 33961781]; MYC (IntAct/BioGRID) [PMID 21150319]; PLIN2 (HPRD) [PMID 12456835]; UFL1 (BioGRID) [PMID 32807901]; USP15 (BioGRID) [PMID 31578733].